Organism: Homo sapiens
Source: Harmonizome dataset GWASdb SNP-Disease Associations
Set type: disease
Association: gene-disease associations by manual GWAS curation
Measurement: genetic association by data aggregation from genome-wide association and other genetic association studies

Genes (108):
- HERC2 (HECT and RLD domain containing E3 ubiquitin protein ligase 2)
- GABRG3 (gamma-aminobutyric acid type A receptor subunit gamma3)
- OCA2 (OCA2 melanosomal transmembrane protein)
- MC1R (melanocortin 1 receptor)
- AFG3L1P (AFG3 like matrix AAA peptidase subunit 1, pseudogene)
- ZNF276 (zinc finger protein 276)
- DPEP1 (dipeptidase 1)
- SPATA33 (spermatogenesis associated 33)
- SPIRE2 (spire type actin nucleation factor 2)
- CDK10 (cyclin dependent kinase 10)
- FANCA (FA complementation group A)
- CHMP1A (charged multivesicular body protein 1A)
- PRDM7 (PR/SET domain 7)
- DBNDD1 (dysbindin domain containing 1)
- ANKRD11 (ankyrin repeat domain 11)
- TYR (tyrosinase)
- IRF4 (interferon regulatory factor 4)
- SPATA2L (spermatogenesis associated 2 like)
- NPLOC4 (NPL4 homolog, ubiquitin recognition factor)
- CPNE7 (copine 7)
- SPG7 (SPG7 matrix AAA peptidase subunit, paraplegin)
- IFT54 (intraflagellar transport 54)
- SEMA3A (semaphorin 3A)
- TTC3 (tetratricopeptide repeat domain 3)
- DRC4 (dynein regulatory complex subunit 4)
- SLC24A4 (solute carrier family 24 member 4)
- ZNF778 (zinc finger protein 778)
- CENPBD1P (CENPB DNA-binding domain containing 1, pseudogene)
- VASH2 (vasohibin 2)
- HERC1 (HECT and RLD domain containing E3 ubiquitin protein ligase family member 1)
- FBXL17 (F-box and leucine rich repeat protein 17)
- MTG2 (mitochondrial ribosome associated GTPase 2)
- FLNB (filamin B)
- KDM7A (lysine demethylase 7A)
- AKAP12 (A-kinase anchoring protein 12)
- NDST4 (N-deacetylase and N-sulfotransferase 4)
- PFKL (phosphofructokinase, liver type)
- RNASEL (ribonuclease L)
- TMEM45A (transmembrane protein 45A)
- ADAMTS5 (ADAM metallopeptidase with thrombospondin type 1 motif 5)
- CACNA1E (calcium voltage-gated channel subunit alpha1 E)
- DOCK2 (dedicator of cytokinesis 2)
- ODAD2 (outer dynein arm docking complex subunit 2)
- KLHL3 (kelch like family member 3)
- MEP1A (meprin A subunit alpha)
- TRIM62 (tripartite motif containing 62)
- ZDHHC21 (zDHHC palmitoyltransferase 21)
- RUFY3 (RUN and FYVE domain containing 3)
- ALDH2 (aldehyde dehydrogenase 2 family member)
- CNOT11 (CCR4-NOT transcription complex subunit 11)
- GNPTAB (N-acetylglucosamine-1-phosphate transferase subunits alpha and beta)
- CDK6 (cyclin dependent kinase 6)
- CNTNAP2 (contactin associated protein 2)
- TANGO6 (transport and golgi organization 6 homolog)
- PDE3B (phosphodiesterase 3B)
- IVD (isovaleryl-CoA dehydrogenase)
- COX6B1 (cytochrome c oxidase subunit 6B1)
- SCN9A (sodium voltage-gated channel alpha subunit 9)
- GUCA1C (guanylate cyclase activator 1C)
- COPB1 (coat protein complex I subunit beta 1)
- ZNF704 (zinc finger protein 704)
- DDA1 (DET1 and DDB1 associated 1)
- PARL (presenilin associated rhomboid like)
- MAP4K4 (mitogen-activated protein kinase kinase kinase kinase 4)
- NAA25 (N-alpha-acetyltransferase 25, NatB auxiliary subunit)
- COL11A1 (collagen type XI alpha 1 chain)
- ZNF30 (zinc finger protein 30)
- SASH1 (SAM and SH3 domain containing 1)
- TCN2 (transcobalamin 2)
- SPTA1 (spectrin alpha, erythrocytic 1)
- ZNF792 (zinc finger protein 792)
- USO1 (USO1 vesicle transport factor)
- GFRA1 (GDNF family receptor alpha 1)
- ERAL1 (Era like 12S mitochondrial rRNA chaperone 1)
- HEPHL1 (hephaestin like 1)
- ZC3H4 (zinc finger CCCH-type containing 4)
- GRSF1 (G-rich RNA sequence binding factor 1)
- ICA1L (islet cell autoantigen 1 like)
- HSPA8 (heat shock protein family A (Hsp70) member 8)
- ELOVL6 (ELOVL fatty acid elongase 6)
- NUP35 (nucleoporin 35)
- RLF (RLF zinc finger)
- CHLSN (cholesin)
- NAGA (alpha-N-acetylgalactosaminidase)
- TBCD (tubulin folding cofactor D)
- USP44 (ubiquitin specific peptidase 44)
- C8orf34 (chromosome 8 open reading frame 34)
- ROCK1 (Rho associated coiled-coil containing protein kinase 1)
- STPG2 (sperm tail PG-rich repeat containing 2)
- ANPEP (alanyl aminopeptidase, membrane)
- SLC47A2 (solute carrier family 47 member 2)
- MATN2 (matrilin 2)
- TRAF3IP2-AS1 (TRAF3IP2 antisense RNA 1)
- FAM222B (family with sequence similarity 222 member B)
- FAM117B (family with sequence similarity 117 member B)
- CELA3A (chymotrypsin like elastase 3A)
- CRX (cone-rod homeobox)
- BPTF (bromodomain PHD finger transcription factor)
- CCDC33 (coiled-coil domain containing 33)
- MRPL30 (mitochondrial ribosomal protein L30)
- TRAF4 (TNF receptor associated factor 4)
- CDKL2 (cyclin dependent kinase like 2)
- LIN7B (lin-7 cell polarity scaffold B)
- ANGEL2 (angel homolog 2)
- KNSTRN (kinetochore localized astrin (SPAG5) binding protein)
- DBF4 (DBF4-CDC7 kinase regulatory subunit)
- CEP192 (centrosomal protein 192)
- SLC25A40 (solute carrier family 25 member 40)

Gene list: uveal disease
Link: http://jjwanglab.org/gwasdb/gwasdb2/gwasdb2/go_trait/DOID:3480
